Small Pituitary Gland
Homo sapiens, Harmonizome dataset DisGeNET Gene-Disease Associations

An abnormally decreased size of the pituitary gland. (Human Phenotype Ontology, HP_0012506)

Link: https://www.disgenet.org/browser/0/1/0/C4022873
Set type: disease
Association: gene-disease associations curated from genetic association studies
Measurement: genetic association by data aggregation from genome-wide association and other genetic association studies

Genes (7):
- COG2 (component of oligomeric golgi complex 2)
- FGF8 (fibroblast growth factor 8)
- BPTF (bromodomain PHD finger transcription factor)
- SRCAP (Snf2 related CREBBP activator protein)
- PROP1 (PROP paired-like homeobox 1)
- MED12 (mediator complex subunit 12)
- GATAD2B (GATA zinc finger domain containing 2B)
